# biliary cirrhosis; liver cirrhosis, biliary

Organism: Homo sapiens
Source: Harmonizome dataset GAD Gene-Disease Associations
Set type: disease
Association: gene-disease associations curated from genetic association studies
Measurement: genetic association by data aggregation from genome-wide association and other genetic association studies

disease cluster belonging to disease group metabolic (Genetic Association Database)

Genes (15):
APOE, CCR5, CTLA4, GSTM1, GSTT1, HLA-A, HLA-DRB1, IL10, IL12A, IL12RB1, IRF5, MMEL1, RBFOX1, TNF, TNPO3
